Organism: Homo sapiens
Source: singleCellBase
Tissue: Kidney

Markers, PMID 31265809 (3):
COL1A2 PCNA TOP2A

Cell type: Intersititial cells, Kidney
Subtypes: Proliferative intersititial cells
Papers: In Vivo Developmental Trajectories of Human Podocyte Inform In Vitro Differentiation of Pluripotent Stem Cell-Derived Podocytes
